Sulfate Sulfite Metabolism
Mus musculus, PathWhiz, Enrichment Map gene sets

Identifier: PW000040
Note: members projected from human orthologs

Genes (6):
- Papss2 (3'-phosphoadenosine 5'-phosphosulfate synthase 2)
- Sult2b1 (sulfotransferase family, cytosolic, 2B, member 1)
- Sult1a1 (sulfotransferase family 1A, phenol-preferring, member 1)
- Chst11 (carbohydrate sulfotransferase 11)
- Bpnt1 (3'(2'), 5'-bisphosphate nucleotidase 1)
- Suox (sulfite oxidase)
